microRNA set: SEMA3G
Species: Homo sapiens
Database: miEAA, miRTarBase mature

microRNAs (9):
- hsa-miR-4448
- hsa-miR-581
- hsa-miR-4685-3p
- hsa-miR-98-5p
- hsa-miR-4268
- hsa-miR-6772-3p
- hsa-miR-4287
- hsa-miR-5088-3p
- hsa-miR-218-5p
